# MST3 (serine/threonine kinase 24)

Organism: Homo sapiens
Source: KEA3, NetworKIN library
Content: substrates predicted by NetworKIN

Predicted substrates (33):
AHCYL1 AP003355.2 ATF1 CIZ1 CRKL CTTN CTTNBP2 CTTNBP2NL EWSR1 EZR GRB2 JUN MAPKAP1 MBP MOB1B MTOR NCK1 PCYT1B PDCD10 PRKAR2A RBBP6 SLC12A1 SLC12A2 SLC12A7 STK11
STK24 STK25 STK3 STK38L STK4 TCP1 TGM6 WNK1
